Organism: Homo sapiens
Source: DISEASES (Jensen lab), knowledge channel; confidence from 1 to 5

Genes annotated directly (1):
- SMS (spermine synthase): confidence 5, MedlinePlus

Term: syndromic X-linked intellectual disability Snyder type
A syndromic X-linked intellectual disability characterized by mild to profound intellectual disability, facial asymmetry, marfanoid habitus, asthenic habitus, unsteady gait, thickened lower lip, nasal dysarthic speech, narrow or cleft palate, osteoporosis, kyphoscoliosis, long great toes, short stature, pectus carinatum, and myopia that has material basis in mutation in the SMS gene on chromosome Xp22.
Identifier: DOID:0060802
Synonyms: MRXSSR; SMS-related condition; SMS-related disorder; Snyder-Robinson mental retardation syndrome; Snyder-Robinson syndrome; spermine synthase deficiency
Parent terms: is a syndromic X-linked intellectual disability; is a X-linked recessive disease
